Disease: dysplastic nevus syndrome
Species: Rattus norvegicus
Database: Rat Genome Database disease ontology annotations
Description: A syndrome that is characterized by the presence of multiple dysplastic nevi (atypical moles) and a history of melanoma in two family members.
Identifier: DOID:10041
Synonyms: B K mole syndrome; dysplastic nevi; dysplastic nevus; familial atypical multiple mole-melanoma; FAMMM; FAMM syndrome
Parent terms: is a autosomal dominant disease; is a syndrome; is a Nevus; is a Hereditary Neoplastic Syndromes
Evidence codes: ISO sequence orthology

Genes annotated directly (4):
- Braf (B-Raf proto-oncogene, serine/threonine kinase): ISO from ClinVar PMID:24446311
- Cdkn2a (cyclin-dependent kinase inhibitor 2A): ISO PMID:10338331
- Pot1 (protection of telomeres 1): ISO from ClinVar PMID:28492532
- Stk11 (serine/threonine kinase 11): ISO from ClinVar PMID:19340305
